# anatomical structure arrangement (GO:0048532)

Organism: Mus musculus
Source: miEAA, GO Annotations indirect mature

microRNAs (1):
- mmu-miR-124-3p
